Set: Ganglioside GD1a (d18:0/22:0)
Species: Homo sapiens
Database: Harmonizome dataset HMDB Metabolites of Enzymes
Link: http://www.hmdb.ca/metabolites/HMDB11784
Set type: metabolite
Association: protein-metabolite associations by manual literature curation
Measurement: association by literature curation

Genes (39):
B3GALT5, B3GNT5, CD1A, CD1B, CD1C, CD1D, CD1E, CPTP, GBA2, GBGT1, GLTP, GLTPD2, GM2A, GPAA1, LBP, NPC2, PIGA, PIGB, PIGC, PIGF, PIGG, PIGH, PIGK, PIGL, PIGM,
PIGN, PIGO, PIGP, PIGQ, PIGS, PIGT, PIGU, PIGV, PIGW, PIGX, PIGY, PIGZ, PLEKHA8, PLEKHA8P1
